MCCC1
Homo sapiens, Enrichr library BioPlex 2017

Set type: proteins that physically interact with the named protein or belong to its complex
Resource: http://bioplex.hms.harvard.edu/

Genes (12):
- ACSM5 (acyl-CoA synthetase medium chain family member 5)
- ECH1 (enoyl-CoA hydratase 1)
- FECH (ferrochelatase)
- FOXRED1 (FAD dependent oxidoreductase domain containing 1)
- GCAT (glycine C-acetyltransferase)
- METTL2A (methyltransferase 2A, tRNA N3-cytidine)
- NDUFS7 (NADH:ubiquinone oxidoreductase core subunit S7)
- NPB (neuropeptide B)
- OXCT2 (3-oxoacid CoA-transferase 2)
- SUCLA2 (succinate-CoA ligase ADP-forming subunit beta)
- TMEM70 (transmembrane protein 70)
- TUFM (Tu translation elongation factor, mitochondrial)
